Organism: Caenorhabditis elegans
Source: Gene Ontology annotations
Aspect: biological process
Evidence codes: IMP mutant phenotype

Genes annotated directly (1):
- isy-1 (Protein isy-1): involved in, IMP PMID:29664006

Further genes annotated to more specific terms (1):
lin-28

GO term: regulation of primary miRNA processing
Any process that modulates the frequency, rate or extent of primary microRNA processing.
Identifier: GO:2000634
Synonyms: regulation of pri-miRNA processing; regulation of primary microRNA processing
Parent terms: is a regulation of miRNA processing
Regulates: regulates primary miRNA processing
Child terms with annotated genes: negative regulation of primary miRNA processing (1)
